SLC19A4P (Homo sapiens): relations recorded in curated interaction databases

SLC19A4P interacts with BANP (IntAct/BioGRID) [PMID 32296183].